Organism: Homo sapiens
Source: miEAA, miRWalk GO mature

microRNAs (6):
- hsa-miR-122-5p
- hsa-miR-155-5p
- hsa-miR-335-5p
- hsa-miR-128-3p
- hsa-miR-331-3p
- hsa-miR-98-5p

microRNA set: GO0019966 interleukin 1 binding
